Set: Microscopic hematuria
Species: Homo sapiens
Database: Enrichr library DisGeNET
Set type: genes associated with a disease
Resource: https://www.disgenet.org

Genes (9):
MYH9, CTNS, KCNE5, FN1, AMMECR1, ACSL4, ADAMTS13, COL4A5, CLCN5
